Organism: Mus musculus
Source: miEAA, miRTarBase mature

microRNAs (2):
mmu-miR-758-3p mmu-miR-15a-5p

microRNA set: Kdm6a
